Gene set: G60177UT
Species: Homo sapiens
Database: Harmonizome dataset GlyGen Glycosylated Proteins
Link: https://glygen.org/glycan/G60177UT
Set type: glycan
Association: protein-ligand (chemical) associations curated from protein association studies
Measurement: association by literature curation

Genes (82):
- ADAM15 (ADAM metallopeptidase domain 15)
- AEBP1 (AE binding protein 1)
- AGRN (agrin)
- AHSG (alpha 2-HS glycoprotein)
- ALCAM (activated leukocyte cell adhesion molecule)
- AMBP (alpha-1-microglobulin/bikunin precursor)
- ANGPTL2 (angiopoietin like 2)
- APOD (apolipoprotein D)
- AZGP1 (alpha-2-glycoprotein 1, zinc-binding)
- BGN (biglycan)
- BMP1 (bone morphogenetic protein 1)
- CADM4 (cell adhesion molecule 4)
- CALU (calumenin)
- CD14 (CD14 molecule)
- CD276 (CD276 molecule)
- CD46 (CD46 molecule)
- CD59 (CD59 molecule (CD59 blood group))
- CD68 (CD68 molecule)
- CNNM4 (cyclin and CBS domain divalent metal cation transport mediator 4)
- COL12A1 (collagen type XII alpha 1 chain)
- COL6A2 (collagen type VI alpha 2 chain)
- COL6A3 (collagen type VI alpha 3 chain)
- CPD (carboxypeptidase D)
- CPXM2 (carboxypeptidase X, M14 family member 2)
- CRLF1 (cytokine receptor like factor 1)
- CSN1S1 (casein alpha s1)
- DSC2 (desmocollin 2)
- DSG2 (desmoglein 2)
- EFNA3 (ephrin A3)
- EGFR (epidermal growth factor receptor)
- ENPP1 (ectonucleotide pyrophosphatase/phosphodiesterase 1)
- ENTPD2 (ectonucleoside triphosphate diphosphohydrolase 2)
- EPCAM (epithelial cell adhesion molecule)
- EPHB3 (EPH receptor B3)
- FAM20B (FAM20B glycosaminoglycan xylosylkinase)
- FBN1 (fibrillin 1)
- FCGR3B (Fc gamma receptor IIIb)
- FMOD (fibromodulin)
- FN1 (fibronectin 1)
- FOLR1 (folate receptor alpha)
- FSTL1 (follistatin like 1)
- GLG1 (golgi glycoprotein 1)
- IGF2R (insulin like growth factor 2 receptor)
- IGSF8 (immunoglobulin superfamily member 8)
- ITGB1 (integrin subunit beta 1)
- L1CAM (L1 cell adhesion molecule)
- LAMA2 (laminin subunit alpha 2)
- LAMA4 (laminin subunit alpha 4)
- LAMC1 (laminin subunit gamma 1)
- LAMP1 (lysosome associated membrane protein 1)
- LAMP2 (lysosome associated membrane protein 2)
- LMAN2 (lectin, mannose binding 2)
- LOXL3 (lysyl oxidase like 3)
- LRP1 (LDL receptor related protein 1)
- LTBP2 (latent transforming growth factor beta binding protein 2)
- LTF (lactotransferrin)
- LUM (lumican)
- MPZ (myelin protein zero)
- MPZL1 (myelin protein zero like 1)
- MRC2 (mannose receptor C-type 2)
- NCAM1 (neural cell adhesion molecule 1)
- NECTIN2 (nectin cell adhesion molecule 2)
- NFASC (neurofascin)
- NPNT (nephronectin)
- OLFML3 (olfactomedin like 3)
- PDIA2 (protein disulfide isomerase family A member 2)
- PIGR (polymeric immunoglobulin receptor)
- PIP (prolactin induced protein)
- PLXNB2 (plexin B2)
- PODXL (podocalyxin like)
- PRELP (proline and arginine rich end leucine rich repeat protein)
- PTK7 (protein tyrosine kinase 7 (inactive))
- RCAN1 (regulator of calcineurin 1)
- SCARB2 (scavenger receptor class B member 2)
- SERPINA1 (serpin family A member 1)
- SORT1 (sortilin 1)
- SPARC (secreted protein acidic and cysteine rich)
- THBS1 (thrombospondin 1)
- THBS3 (thrombospondin 3)
- TM9SF3 (transmembrane 9 superfamily member 3)
- TNC (tenascin C)
- VTN (vitronectin)
